Gene set: BCPAP
Species: Homo sapiens
Database: Harmonizome dataset DepMap CRISPR Gene Dependency
Description: Poorly Differentiated Thyroid Cancer cell line (Cancer Dependency Map)
Link: https://depmap.org/portal/cell_line/ACH-000456
Set type: cell line
Association: gene-cell line associations by sensitivity of cell line to gene knockdown
Measurement: relative cell proliferation

Genes (210):
LHX1 AXIN1 TMPO CEMIP2 PRR11 DNAJC21 ACVR1B PGAM4 THAP7 PINX1 SRPK1 SETDB2 UFSP2 PAPOLA ZEB1 MAP2K1 ABCA1 SCLY HMGXB3 AKNA RNF25 C15orf61 SSR1 CHST5 LMNB1
HHEX ITGAE LDHD MTX2 ACVR2A PRRT1 BRAF SLC66A2 ETS1 JMY EPO FLCN HOXD4 SPG21 CDH2 EIF2A CLMP GLRX ODR4 CCS SENP7 TUBB6 FBXO42 NUDCD1 NUDCD2
CRYBB2 DCPS TMEM231 MSC DNAJC2 WDR59 TMEM132B GTSE1 TBC1D5 PAK2 CSRP2 INPP5K PPP1CC HOXB13 ZC3H15 G2E3 AMHR2 OR10J5 ATG9A KMT2A BICD2 ARSG MAGIX XPO4 VPS36
POTEH CEP63 CHD1 CCDC93 LYZL6 MN1 DISP3 CFAP410 VPS39 NKTR SMPD4 CYREN HSPA13 LIN28A RETREG3 BCAR1 DCSTAMP ADAT2 SSR2 CCDC6 LDB1 PHF8 SERINC5 MTDH SEC62
G6PD CHCHD3 BZW1 ACER1 TRIM33 MAPK1 ZBTB7A NSUN2 EMC2 GTF3C6 PMM2 SLC7A1 TMEM208 RANBP6 NHLH2 SRRD C19orf25 KDM3A CBFB VCAN EDN3 FOXE1 RAP1GDS1 GDF1 NCSTN
LYSET PITRM1 KRTAP9-8 GADD45GIP1 SNTB2 HSPA14 XRCC4 PCSK1N FBXO17 COQ8B SFRP4 ARID1A EIF3K POTEM NUP37 SEPTIN3 LYPD5 ZNF706 SLC35A2 MRPL40 YME1L1 ELMO2 HBD CHD8 TEDC1
CNOT4 PIAS1 CD44 GANAB HNRNPF LIMS2 HK1 TRMT44 SFI1 SOD3 OR12D3 FIS1 ERCC6L PMVK PAX8 HEMK2 MGMT REEP3 ZNHIT1 KLHL17 ARL14EP HNRNPD SCN4B SPCS1 CD3D
LDLR CEBPA TMEM200B RB1CC1 CYTL1 SSBP3 MEN1 GNPTAB CTC1 FCSK TMEM11 CHTOP RASAL1 PRUNE1 FXYD3 RNF41 FAAH2 WASHC5 MIPEP ELAVL1 TIPARP OR13C2 KIAA1549L OTUD5 CAMSAP3
UFL1 PFKP PPP6C MIOS INPP5A ZFX SP6 PRDM15 KRTAP4-8 ELK3
